Organism: Homo sapiens
Source: GenCC gene-disease validity submissions

Genes (1):
- POU3F3 (POU class 3 homeobox 3): strong (autosomal dominant, Ambry Genetics); strong (autosomal dominant, Illumina) PMID:12130536 PMID:22892427; strong (autosomal dominant, Labcorp Genetics (formerly Invitae)) PMID:31303265; definitive (autosomal dominant, G2P) PMID:31303265; 2 more

Disease: snijders blok-fisher syndrome
Identifier: MONDO:0032830
